Transcription factor: ZNF883 (zinc finger protein 883)
Species: Homo sapiens
Database: ChEA3 tissue library, heart
Content: genes co-expressed with the factor in samples of this tissue

Co-expressed genes (300):
MEI4, TEX21P, AC016582.2, SMIM2, WEE2, AC009120.3, RP11-50E11.2, SMURF2P1, CCDC192, GLUD1P2, FTCDNL1, RP4-614O4.11, ACMSD, GOLGA8M, ZNF512, DEFB109D, OR5BK1P, AGAP10P, CALHM6, KRT13, RP11-262H14.11, RP11-403I13.4, BMS1P3, NUPR2, ACOT6,
MIPEPP3, BMS1P22, ANKRD18DP, HCG22, RP11-213G2.1, RP11-204M4.2, UGT1A6, C4BPA, FAM91A3P, F11, FAM238A, DPYS, RP11-84A14.6, PKD1L3, RP11-382B18.5, RP11-885B4.2, RP11-506K19.1, RPS21P4, CTD-2547E10.6, XXBAC-BPG181B23.6, DEFB109B, DMBT1, TRDC, PPP1R42, PGBD4P3,
RP11-17M15.2, FAM25A, RPSAP41, SAA2-SAA4, AC000095.12, RP11-343C2.9, PPP1R2P1, MT1DP, XX-FW81066F1.2, PRSS51, VPS11, MUC22, SAA4, HCG27, HLA-J, HSFY2, RP11-343C2.7, AC090958.5, CTD-2285G11.1, KRT4, PLGLB2, ACSM4, RNASE3, OR8T1P, AC010642.2,
CCDC179, RP11-553K23.2, SEPTIN14P19, TEX12, SNX18P26, AC010547.9, RP11-403P17.5, CTC-295J13.3, RP11-495P10.10, BP-2171C21.2, RP11-23J9.6, KRT6C, SCEL, TAT, SRD5A2, REP15, AP002884.2, MISFA, ZNF705A, YTHDF3, OR2A1, BMS1P21, RP3-465N24.5, RP11-475I24.9, SPDYE18,
CYP4F2, FAM187B2P, LGALS17A, ALDH3B2, PFN1P3, FAM25BP, INHCAP, RP11-73B2.6, RBBP4P2, CCDC196, LY6D, RP11-403I13.9, RP11-69H7.2, RP5-937E21.8, RP11-795F19.5, RPL23AP34, LRCOL1, AC010731.4, TMEM238L, IL36RN, ULK4P2, C3orf85, CH17-385C13.2, AKR1C8, ENO4,
TMED6, NUP210P3, HMGB1P35, OR52H2P, SCAMP1, ERICH6, RP1-302G2.5, RNF186, ATE1OSP, MGAM2, DRC11L, AC144568.4, ERLEC1P1, KRT6A, RPS4XP16, CTD-2313N18.7, SPTLC1P1, FAM3D, SUGT1P3, LINC00674, SIGLEC22P, CDR1, AC007389.1, RP13-33H18.1, RP3-511B24.5,
CH17-478G19.2, OR6U2P, GCSHP3, AP005242.1, GPR79P, HNRNPA1P7, RP11-346J10.2, C1QTNF9B, ULK4P1, RP11-1036E20.7, RP11-1221G12.2, ENPP7P4, RP11-141C7.5, GJA9, SYNJ2BP-COX16, TRGV1, DPPA2P4, RPL23AP87, KIZ, SCGB1A1, NR2E3, PPIEL, TP53TG3, UGT2B7, PFN1P6,
CEP164P1, AC018804.6, PFN1P4, CYP4A26P, RP11-106M3.2, RP11-369J21.13, ESRRAP2, OFD1P6Y, RPL23AP1, RP11-353N4.5, AC131097.4, PDZK1P1, RP11-206L10.8, RP11-274B21.13, PDE4DIPP4, RP11-508N22.9, KRTAP5-2, TRIM26BP, BMS1P7, TMEM61, RP11-145E5.5, SLC25A24P1, UGT2B10, RP11-64C12.3, TRGV2,
MRPL35P3, MUC5B, SFTA3, RP11-55J15.2, RAET1G, HNRNPCP2, C20orf204, DFFBP1, RP11-15B24.3, RAB44, SRP54-AS1, LRTM3, ACSM5P1, RP4-803A2.2, RP11-211N8.3, CD48, RP11-407P15.1, PARP4P3, SUGT1P1, GS1-259H13.13, RP11-6L6.2, RP11-131M6.1, RNASE2, RP11-848P1.9, RASA4DP,
RP11-848G14.2, ATP13A5, OR7E126P, AC018735.1, CT62, AGAP13P, ULK4P3, AC004381.8, ZBTB32, ZBTB45P1, RP11-104G3.2, PRSS21, ST3GAL1P1, AQP2, GHRL, AC213203.1, RP11-295P9.13, RP11-392E22.5, EEF1DP2, AC005779.2, NUS1P2, PPP1R2, TP53TG3D, RP11-755J8.1, MKRN3,
TPBGL, ACKR5, IGKJ2, KRT5, DEFB109A, ZP3RP, SPINK7, RP11-690I21.3, KCNE2, REG3G, AC138028.1, DNAAF19, KRT6B, H2BP1, ENDOU, PTP4A1P6, HNRNPCP3, RP11-551L14.8, POLDIP2, RP11-111F5.5, MRPS31P4, RP11-27I1.4, TAS2R12P, GS1-114I9.3, RP11-605P22.1,
RP13-210D15.4, CYP2G1P, KRT78, ANKRD20A11P, AC005752.10, IFNG, AC027682.1, MS4A15, TRGV5, RP11-193F5.4, RP11-157L3.6, AC130709.1, CDIPTOSP, AC243587.1, HMGN2P5, ADAM20P1, OR2C3, BMS1P4, ALG1L2, RP11-402G3.5, HSD17B13, LRRC37A11P, CFAP47, CTD-2649C14.1, PPP1R2P10
